Organism: Rattus norvegicus
Source: Gene Ontology annotations
Aspect: biological process
Evidence codes: IEA electronic annotation; IEP expression pattern; IMP mutant phenotype; ISO sequence orthology

Genes annotated directly (7):
- Ak1 (adenylate kinase 1): involved in, IEP PMID:9920788
- Bcl2 (BCL2, apoptosis regulator): acts upstream of or within, ISO
- Map3k13 (mitogen-activated protein kinase kinase kinase 13): involved in, IEA; ISO
- Mtor (mechanistic target of rapamycin kinase): involved in, IMP PMID:24118019
- Ngf (nerve growth factor): acts upstream of or within, ISO
- Opa1 (OPA1, mitochondrial dynamin like GTPase): involved in, IMP PMID:23543485
- Ret (ret proto-oncogene): involved in, IMP PMID:18501516

GO term: positive regulation of neuron maturation
Any process that activates or increases the frequency, rate or extent of neuron maturation.
Identifier: GO:0014042
Synonyms: up regulation of neuron maturation; up-regulation of neuron maturation; upregulation of neuron maturation
Parent terms: is a regulation of neuron maturation; is a positive regulation of cell maturation
Regulates: positively regulates neuron maturation
